negative regulation of cGAS/STING signaling pathway
Xenopus tropicalis, Gene Ontology annotations

Any process that stops, prevents or reduces the frequency, rate or extent of cGAS/STING signaling pathway.

Identifier: GO:0160049
Parent terms: is a negative regulation of cytoplasmic pattern recognition receptor signaling pathway
Regulates: negatively regulates cGAS/STING signaling pathway
Aspect: biological process
Evidence codes: IEA electronic annotation; ISS sequence or structural similarity

Genes annotated directly (2):
- spsb3 (splA/ryanodine receptor domain and SOCS box containing 3): acts upstream of or within, ISS
- smpdl3a (sphingomyelin phosphodiesterase acid-like 3A): acts upstream of or within, IEA
